Furipterus horrens: curated Gene Ontology annotations
Source: UniProt-GOA
Evidence codes: ISS sequence or structural similarity

mitochondrial inner membrane (cellular component, GO:0005743)
- MT-CYB (Cytochrome b): located in, ISS
